Organism: Homo sapiens
Source: DisGeNET, all sources
Class: Finding

Score 0.1 to 0.3 (55):
- ABCA4 (ATP binding cassette subfamily A member 4)
- ACOX1 (acyl-CoA oxidase 1)
- ARSA (arylsulfatase A)
- ASPA (aspartoacylase)
- ERCC8 (ERCC excision repair 8, CSA ubiquitin ligase complex subunit)
- CLCN7 (Cl-/H+ antiporter 7)
- TIMM8A (translocase of inner mitochondrial membrane 8A)
- ERCC6 (ERCC excision repair 6, chromatin remodeling factor)
- FXN (frataxin)
- LAMA2 (laminin subunit alpha 2)
- MT-CO1 (mitochondrially encoded cytochrome c oxidase I)
- MT-CO2 (mitochondrially encoded cytochrome c oxidase II)
- MT-CO3 (mitochondrially encoded cytochrome c oxidase III)
- MT-ND1 (mitochondrially encoded NADH dehydrogenase 1)
- MT-ND4 (mitochondrially encoded NADH dehydrogenase 4)
- MT-ND5 (mitochondrially encoded NADH dehydrogenase 5)
- MT-ND6 (mitochondrially encoded NADH dehydrogenase 6)
- MT-TF (mitochondrially encoded tRNA phenylalanine)
- MT-TH (mitochondrially encoded tRNA histidine)
- MT-TL1 (mitochondrially encoded tRNA leucine 1 (UUA/G))
- MT-TQ (mitochondrially encoded tRNA glutamine)
- MT-TS1 (mitochondrially encoded tRNA serine 1 (UCN))
- MT-TS2 (mitochondrially encoded tRNA serine 2 (AGU/C))
- MT-TW (mitochondrially encoded tRNA tryptophan)
- NOTCH3 (notch receptor 3)
- OPA1 (OPA1 mitochondrial dynamin like GTPase)
- POLG (DNA polymerase gamma, catalytic subunit)
- PSAP (prosaposin)
- PURA (purine rich element binding protein A)
- PRPH2 (peripherin 2)
- ELOVL4 (ELOVL fatty acid elongase 4)
- TFAP2A (transcription factor AP-2 alpha)
- TTPA (alpha tocopherol transfer protein)
- TYR (tyrosinase)
- AAAS (aladin WD repeat nucleoporin)
- PLA2G6 (phospholipase A2 group VI)
- TNFSF11 (TNF superfamily member 11)
- SUCLA2 (succinate-CoA ligase ADP-forming subunit beta)
- PROM1 (prominin 1)
- ARHGEF2 (Rho/Rac guanine nucleotide exchange factor 2)
- MFN2 (mitofusin 2)
- TCIRG1 (T cell immune regulator 1, ATPase H+ transporting V0 subunit a3)
- NDRG1 (N-myc downstream regulated 1)
- RAB3GAP1 (RAB3 GTPase activating protein catalytic subunit 1)
- RAB18 (RAB18, member RAS oncogene family)
- EMC1 (ER membrane protein complex subunit 1)
- POGZ (pogo transposable element derived with ZNF domain)
- RAB3GAP2 (RAB3 GTPase activating non-catalytic protein subunit 2)
- SNX10 (sorting nexin 10)
- CNGB3 (cyclic nucleotide gated channel subunit beta 3)
- GJC2 (gap junction protein gamma 2)
- SLC25A22 (solute carrier family 25 member 22)
- TIMM50 (translocase of inner mitochondrial membrane 50)
- TBC1D20 (TBC1 domain family member 20)
- HGSNAT (heparan-alpha-glucosaminide N-acetyltransferase)

Disease: Abnormal visual evoked potential
UMLS: C0522214
